GO term: TRAPPIII protein complex
Species: Mus musculus
Database: Gene Ontology annotations
Description: A complex that functions in anterograde transport at the Golgi and also regulates autophagy. In yeast it includes at least the following subunits: Bet3 (as homodimer), Bet5, Trs20, Trs23, Trs31, Trs33, Trs85. TRAPPIII may include further, as yet undescribed, proteins.
Identifier: GO:1990072
Parent terms: is a TRAPP complex; part of Golgi apparatus
Aspect: cellular component
Evidence codes: IBA biological aspect of ancestor; NAS non-traceable author statement

Genes annotated directly (11):
- Trappc1 (trafficking protein particle complex 1): part of, NAS PMID:27066478; IBA
- Trappc11 (trafficking protein particle complex 11): part of, NAS PMID:27066478
- Trappc12 (trafficking protein particle complex 12): part of, NAS PMID:27066478
- Trappc13 (trafficking protein particle complex 13): part of, IBA
- Trappc2 (trafficking protein particle complex 2): part of, NAS PMID:27066478
- Trappc2l (trafficking protein particle complex 2L): part of, NAS PMID:27066478
- Trappc3 (trafficking protein particle complex 3): part of, NAS PMID:27066478
- Trappc4 (trafficking protein particle complex 4): part of, NAS PMID:27066478
- Trappc5 (trafficking protein particle complex 5): part of, NAS PMID:27066478; IBA
- Trappc6a (trafficking protein particle complex 6A): part of, NAS PMID:27066478
- Trappc8 (trafficking protein particle complex 8): part of, NAS PMID:27066478; IBA
